# UGGGAAA

Organism: Mus musculus
Source: miEAA, miRBase Seed family mature

microRNAs (1):
mmu-miR-6903-5p
